hypoglycemia
Homo sapiens, Harmonizome dataset HPO Gene-Disease Associations

Link: http://compbio.charite.de/hpoweb/showterm?id=HP:0001943
Set type: phenotype
Association: gene-phenotype associations by mapping disease genes to disease phenotypes
Measurement: association by data aggregation

Genes (119):
ABCC8, ACAD9, ACADM, ACADSB, ACADVL, AGL, AKT2, ALDOB, ATP7A, AUH, BCKDHA, BCKDHB, BCS1L, CA5A, CAMKMT, CDKN1C, CISD2, CPT1A, CPT2, CRH, CYP21A2, DBH, DBT, DGUOK, DLD,
DOLK, EIF2AK3, ETFA, ETFB, ETFDH, FAH, FBP1, FOXRED1, G6PC1, GALT, GCDH, GCK, GH1, GHR, GJA1, GK, GLUD1, GPC3, GPC4, GYS2, H19, HADH, HADHA, HADHB, HESX1,
HMGCL, HMGCS2, HRAS, HSD17B10, INSR, KCNJ11, KCNQ1OT1, KDM6A, LHX4, LRPPRC, MC2R, MCCC1, MCCC2, MEN1, MLYCD, MPC1, MPI, MPV17, MRAP, MTO1, NDUFA1, NDUFA11, NDUFAF1, NDUFAF2, NDUFAF3,
NDUFAF4, NDUFAF5, NDUFB3, NDUFB9, NDUFS1, NDUFS2, NDUFS3, NDUFS4, NDUFS6, NDUFV1, NDUFV2, NFIX, NNT, NOTCH3, NR3C1, NSD1, NUBPL, OTC, PC, PCCA, PCCB, PCK1, PCK2, PCSK1, PGM1,
PHKA2, PNPO, POMC, PPM1B, PREPL, PRKAG2, PROP1, PTEN, PYGL, SERAC1, SLC16A1, SLC22A5, SLC25A20, SLC37A4, SLC3A1, SUCLG1, UQCRB, UQCRC2, WFS1
